Organism: Mus musculus
Source: miEAA, GO Annotations indirect mature

microRNAs (34):
- mmu-let-7b-5p
- mmu-miR-10a-5p
- mmu-miR-10b-5p
- mmu-miR-1195
- mmu-miR-1199-5p
- mmu-miR-126a-3p
- mmu-miR-126a-5p
- mmu-miR-129-5p
- mmu-miR-139-5p
- mmu-miR-149-5p
- mmu-miR-155-5p
- mmu-miR-1928
- mmu-miR-193b-3p
- mmu-miR-221-3p
- mmu-miR-222-3p
- mmu-miR-26a-5p
- mmu-miR-298-5p
- mmu-miR-3082-5p
- mmu-miR-3089-5p
- mmu-miR-30e-5p
- mmu-miR-3102-5p
- mmu-miR-323-5p
- mmu-miR-324-3p
- mmu-miR-338-3p
- mmu-miR-339-5p
- mmu-miR-363-5p
- mmu-miR-5135
- mmu-miR-692
- mmu-miR-706
- mmu-miR-709
- mmu-miR-759
- mmu-miR-804
- mmu-miR-876-5p
- mmu-miR-9-5p

microRNA set: immature B cell differentiation (GO:0002327)
